# Spleen - Endothelial cells (cell type enriched in tissue)

Organism: Homo sapiens
Source: Human Protein Atlas

Genes (453):
ABHD17C, ABI2, ABL1, ACACA, ACVR2B, ADGRA3, ADGRF5, ADGRL4, AFAP1L2, AFDN, AFF4, AGBL5, AHDC1, AK3, AK7, AKT1, ALS2, AMMECR1, AMOTL1, ANGEL1, APPBP2, ARHGAP12, ARHGAP21, ARHGAP29, ARHGAP32,
ARHGAP42, ARHGAP5, ARHGEF12, ARHGEF6, ARHGEF7, ARIH1, ARL15, ARMCX1, ARMCX2, ARMCX3, ARMCX4, ARMCX6, ARNT, ASAP1, ATF7, ATL2, ATXN2, B3GALNT1, BAG5, BBS1, BEND7, BIVM, BORCS7, BRD3, BRPF3,
BSDC1, BTBD3, BTBD7, C1orf115, C2CD2, CAMSAP2, CAMTA1, CASK, CAV2, CAVIN2, CCDC149, CCDC50, CCL28, CDC42BPA, CDC42BPB, CDH11, CDH4, CDKL1, CEP112, CEP68, CFAP69, CFI, CIT, CLOCK, CNTLN,
COG1, COIL, CPLANE1, CPNE8, CRBN, CRIM1, CTBP2, CTNND1, CTNND2, CTTN, CTTNBP2NL, CYYR1, DAB2IP, DACH1, DCTN4, DCUN1D4, DDX42, DELE1, DENND1A, DENND5A, DHX32, DLC1, DNAH8, DNAJB4, DNAJC11,
DOCK1, DOCK5, DPP8, DPY19L1, DRC3, DRC4, DST, DSTYK, DYNC2I1, DYRK1A, ECPAS, EEF2K, ELK3, ENDOV, EP400, EPB41L4A, EPG5, EPHA7, EPN2, EPS15, ERCC6L2, ERG, ETS2, EXOC6B, FAM110B,
FAM124A, FAM171A1, FAM241A, FAT4, FBXO3, FER, FGD5, FGF12, FLI1, FLT4, FMR1, FOXJ2, FOXJ3, FXYD6, FYCO1, FZD4, GARRE1, GATA6, GATAD1, GFOD2, GIGYF2, GIPC2, GNG12, GOLM1, GPRASP2,
GRK5, HDGFL3, HMG20A, HOXD8, HYAL1, ICA1, IFT172, IFT88, IGF2BP2, ING3, INPP1, IQCK, ITGA1, ITGB4, ITPR3, ITPRID2, JAG1, KALRN, KAZN, KBTBD11, KBTBD2, KCTD9, KIAA0753, KIAA1191, KL,
KLC1, KLF3, KLF4, KLHDC10, KLHDC2, KRIT1, KTN1, LDB2, LIMCH1, LRCH1, LRCH2, LRIG3, LRP4, LRRC2, LRRFIP2, LUZP1, MAGI1, MAGI3, MAP3K7, MAP4K5, MAPK8, MBD5, MCF2L2, MECOM, MECP2,
MED12, MEIS2, MEST, MFHAS1, MFSD6, MGLL, MIPOL1, MOV10, MPRIP, MRTFB, MTR, MTUS1, MYCT1, MYEF2, MYO10, MYO5C, MYO6, NAA30, NAV3, NBAS, NBEA, NCOA6, NDST1, NEDD4, NF1,
NFE2L1, NIPBL, NKIRAS1, NMNAT3, NR2F2, NR3C2, NR5A1, NRG2, NRIP1, NRN1, NUBPL, ODF2L, OPHN1, OPTN, OSBPL9, PACS2, PAFAH1B1, PCBP2, PCDH7, PCDHB14, PCGF2, PCSK6, PDE2A, PDE9A, PEAK1,
PEX26, PGR, PHACTR4, PHF2, PHKB, PHLDB2, PIGG, PIK3C2A, PITPNM3, PLEKHG1, PLK2, PLLP, PLXNB1, POF1B, POFUT4, PPFIBP1, PPIL4, PPP1R13B, PPP1R9A, PPT2, PRKAA2, PRKAB1, PRPF40B, PRR5L, PSD3,
PTK2, PTPN14, PTPRA, PTPRH, PTPRN2, QTMAN, RAB11FIP5, RAET1E, RAG1, RAI1, RAI14, RAPGEF2, RAPGEF5, RARS2, RASAL2, RASSF9, RBMS2, RBSN, REV1, RGMB, RHOBTB3, RHOJ, RIMKLB, RIN2, RMDN2,
RNF114, RNF144A, ROBO4, RSF1, RYK, SAMD4A, SAMD4B, SCARF1, SDCCAG8, SDK1, SEC24B, SEMA6A, SERTAD2, SETD3, SETD7, SH2B3, SHANK3, SHE, SIMC1, SIPA1L1, SLC24A1, SLC25A13, SLC30A4, SLC41A1, SLF2,
SLK, SMAD2, SMAD5, SMARCC2, SMARCE1, SNCAIP, SNED1, SNRK, SOCS6, SPAG9, SPART, SPATA13, SPATA2, SPECC1, SPIN1, SPPL3, SPRY2, SRGAP1, SRGAP2, SRGAP2C, SRSF8, SSH1, STARD13, STARD9, STEAP2,
STON2, STOX2, STRIP1, STX17, SUN1, SYNE1, SYNE2, SYNJ2BP, TAF1, TAOK2, TBC1D2B, TBC1D4, TBC1D5, TCF12, TEK, TEX2, TGFBR3, THSD1, THSD7A, TIE1, TIMM10B, TIPE1, TJP1, TLCD5, TMCC1,
TMEM135, TMEM185A, TMEM41A, TMEM67, TNFAIP1, TOGARAM1, TRAF6, TRIB2, TRIM2, TRIM3, TRIM44, TRIM56, TRIOBP, TTBK2, TTC17, TTC21B, TTC28, TTC7B, TTLL5, TULP3, UACA, UBAP2L, UBXN8, UNC13B, USP25,
USP30, USP33, USP8, VAMP3, VAPB, VEZF1, VGLL4, VPS13D, VPS54, WASL, WDR45B, WDR48, WIPF2, WRN, WWC2, WWTR1, YES1, YPEL2, ZBTB10, ZBTB39, ZBTB4, ZBTB46, ZC3H14, ZC3H7A, ZCCHC14,
ZCCHC2, ZDHHC1, ZDHHC15, ZDHHC3, ZFAND1, ZFP28, ZMIZ1, ZMYM4, ZMYND11, ZNF112, ZNF160, ZNF229, ZNF326, ZNF347, ZNF354C, ZNF415, ZNF426, ZNF462, ZNF473, ZNF483, ZNF496, ZNF521, ZNF568, ZNF674, ZNF676,
ZNF677, ZNF75D, ZSWIM5
